Manzamine A
Homo sapiens, DSigDB

Evidence: ChEMBL activity

Targets (1):
- GSK3B (glycogen synthase kinase 3 beta)
